ESR1 (estrogen receptor 1) (part 3 of 6)
Homo sapiens, TFLink, small- and large-scale evidence

Targets, continued:
PLIN1, GRIP1, OR6N1, FTCD, TOMM22, CREG1, NAPG, YBEY, CCDC27, KCNE4, NDUFAF2, ATP11B, ADAMTS17, GARIN5B, AKAP12, CCDC97, PLA2G6, TRAV8-1, MCRS1, LACTB, OR2C3, NT5C2, CYP11B1, CLEC20A, ZSCAN22,
BCS1L, PPM1N, CYB561D1, MRPL45, TGFB2, UBR1, DNMT3L, TNFRSF10B, PPFIA1, TMEM170A, GLP1R, RFPL4B, FSIP1, ELOVL5, DYNC1H1, SLC5A7, GIGYF2, DYNAP, PGAM2, SMYD1, DTX3L, IER3, RASGRF2, BPIFA1, VPS35,
STK39, OGFOD1, KLF2, NPM1, CLDN12, STIMATE-MUSTN1, FFAR1, SPRR1A, MAP1LC3A, LEAP2, SFTPA2, RBAK-RBAKDN, METAP1, HMGCS2, MAPKAP1, SUPV3L1, OLFML3, IMPDH1, GNPDA1, ONECUT2, PSMA2, UNC5CL, CD1B, ST7L, TAF1B,
INTS3, SPMIP5, RNF128, GTF3C3, OR2AK2, DUSP23, COG4, TMEM187, RPF1, DNMT1, ASIC1, MT1HL1, DHX37, CHST11, FAM170A, GUCY2D, EML4, SDR39U1, CUTC, RAC2, MYO9B, SMIM10L2B, ZYG11B, NPC2, GRK3,
LDHAL6A, TEX9, ATP4A, HTD2, C16orf96, RDM1, NMB, UCP3, FKBP11, NPFF, TMPRSS11A, ATP6AP1L, FTO, GCC1, MED10, LRGUK, CYP4F8, COX6B1, MACROD1, VPS53, SNIP1, SLC14A2, POR, DYNLRB2, EPM2A,
SLC35G5, KRTAP20-1, XAGE3, OTOL1, SCO2, SELENOP, PAX8, HNRNPA1L2, FGFR1, ARPC3, MATCAP2, RFC1, SOX8, BBC3, RGS9BP, ZNF479, ZNHIT1, MAK16, IQCN, AMER3, DQX1, ZNF804B, SNX1, SRSF6, UBE2C,
BEND7, KCNJ8, OAZ1, GIMAP8, PPP2R3A, NGLY1, PRR27, CHGA, MTNR1B, EDARADD, C1GALT1C1L, HSD17B2, ANKRD42, ARLN, MGAT4B, SHANK3, KATNBL1, ERO1A, QTRT2, PGAM4, ARL6IP5, NUP58, PBOV1, SLC1A5, TENT5C,
VMAC, ESPNL, NIP7, CDH20, POLR2I, CRIP3, RNF103, CCDC80, PTMS, ZNF404, ANGPT4, GPC1, IPPK, AGO3, LLGL2, METAP1D, RNF227, DNAJC3, OR8S1, ANGPTL2, APOBEC1, COX10, NOL4, CSRP2, CDKL3,
SLC17A7, MAGED1, RNF112, CES4A, NFXL1, CAPS, PEG10, SRPK1, OR7D4, PPM1K, CRY2, SLC38A2, OXCT1, CASTOR3P, CCDC24, DCTN5, FBXL12, POM121L12, RYK, IDH3A, MYO7A, GRHL3, TTC22, YARS2, SSRP1,
MTNR1A, ALS2CL, TTPAL, CAVIN1, DTD2, WFDC11, ST6GALNAC6, GPR15, CYB5R3, C1QTNF12, ZBTB1, PRM2, RBM25, PCSK1N, EPC2, ZNF583, KIZ, ATAD5, NR5A2, MAP3K14, TIRAP, FOXL2, VPS37B, WDR25, NUSAP1,
RPL39, RNF13, TET2, LAMTOR2, FMO2, SGCG, HNRNPA2B1, SNX27, AFG2B, PLCG2, OR10W1, DLX1, BPGM, RNASE9, ZIM3, UIMC1, SYCE1, GMEB2, DEFB127, DUOXA1, APAF1, LAMC1, C15orf61, MRPL15, SLFN11,
DROSHA, TRAK2, RPL7, ACTMAP, EEF1E1-BLOC1S5, MFGE8, SYT10, XG, PHF21B, ATP13A5, STUM, COL17A1, BBS4, LOXL3, LTV1, RPS10-NUDT3, XRCC3, CT55, SYNJ2, RHEBL1, AGO4, SLC35F1, RAD1, IFITM1, LRP4,
SLC6A4, USF2, DKK3, TRAV5, FAM170B, GSDMC, MMP25, PTPRA, TOMM40, SYT8, SLC47A2, NUDT4, EPB41L2, C11orf98, STOM, CNKSR3, MFSD2A, TMA7, ZNF195, TMBIM1, DCST2, TBCD, IGLV10-54, ARID1A, ERCC2,
CKS1B, OSBP2, ETDC, NXNL1, PTPN23, GPR87, MCL1, PCDHB2, GLRB, MED27, PPDPF, CREB3L1, NANOGNB, POU6F1, CIMAP3, CTDP1, TMEM233, ITIH2, FOSB, SLC39A5, HCRTR2, RARRES2, ARMC7, STAU1, CAMK4,
OR4K2, CPA3, ASCL4, VKORC1, IFNA16, PYCR3, KLRG2, AQR, SPRR3, CXCL1, GRWD1, NPR2, CCNYL1, FXYD4, HNRNPUL2-BSCL2, NMU, CIC, AXL, HRH1, SEC23A, KIF25, KRTAP9-9, RPS12, CELA2A, PKD1,
FOXC2, VWA3B, GALR1, LOC441493, CATIP, PITPNA, SLC35G4, SLC9C1, EIF5A, TRPM1, FAM20B, OVCA2, GPX2, DCLRE1B, CCDC160, MRPS18B, ARFGEF1, ELAVL2, MMP24, NAA20, TSLP, RNF7, SLC61A1, ABTB1, HOXD13,
ZNF80, SLC5A3, ANKRD29, NBPF1, PDE4DIP, AVIL, OR10G2, UBE2D1, IGSF8, AHRR, DLX3, UBR2, STPG1, PPP2CB, PPIF, GAK, CYLD, KYNU, ZNF534, GJA8, C8orf48, HSD17B6, PHEX, ZUP1, ZNF524,
HHEX, OR1L4, FSBP, RPL37A, SSTR1, PTBP3, CRIP1, SPSB4, CCDC178, TRAJ4, TRAT1, DBX2, PKM, ZNF99, LSM7, RRAD, LARGE2, FAN1, HUWE1, DCLRE1C, NLRC4, NEXMIF, AOC3, PID1, KCTD9,
TM2D1, CRYAA, GAL3ST4, TTC1, RBIS, HYLS1, F11, ERCC8, ST6GALNAC2, USP47, CLDN23, CALU, SIX3, FUT4, MXRA8, RUVBL2, BRSK2, CAPN7, PLBD2, OR10R2, GATAD2B, ITGA6, TPBGL, PCDHGA9, THBS4,
OR52K2, LRAT, VAPA, DMXL2, HSD3B7, MS4A5, ZIM2, MAP3K10, STARD7, YJEFN3, POLR3B, DHX8, SCG2, H2BC11, MPPED2, SLC12A5, NECTIN3, ACOXL, CWF19L1, SDSL, ZNF749, AJM1, PCDH1, MAP2K1, SUB1,
IFNW1, PDZD8, FZD10, HPCA, IGLV7-43, ZFR, OSBPL11, FLT1, TASL, GALNT6, H4C1, ORAI1, HSPB7, MAP3K3, CDKN2B, NHEJ1, TNNI3K, MELTF, POLR3D, SMAD7, NUMB, TIGD5, FZD1, PPP4R1, ASIC3,
ABHD6, UCK1, SMIM13, ZNF888, LMOD2, KIF5B, SHCBP1, HEXIM2, FREM1, COMMD2, FHDC1, BFAR, PTGDR2, CTH, TEX50, SEMA3B, TFAP2D, CCT6A, RPE, PHLDA3, ZPBP, IFITM2, SLCO5A1, FZD5, HIGD2B,
SMC4, VPS11, ANXA9, TIGIT, TBCK, TRMT10C, XK, SNRPF, PRG4, CATSPER3, CCDC71L, ACTR3C, AMBRA1, LCN1, HMGN3, GPR83, NOSTRIN, CBARP, SQSTM1, C4orf50, RABL3, UBE2D2, KIAA2013, MAN2A2, LTA4H,
ILRUN, SERPINF2, SYPL2, GABRB3, OXA1L, PATL1, CSNK2A2, MXD1, SARAF, DNMBP, HYCC1, WFDC10A, NACC2, MEP1B, AMPD1, LIN52, SNTB1, WDR89, MROH6, LARS1, MED31, LCE2C, PKN1, UPK1B, C17orf113,
KIAA1755, DOK3, RPS23, ALYREF, REST, SCP2D1, POLR3A, UPP2, ZNF648, GGNBP2, TRBV6-8, CPNE1, RPS29, ECHDC2, PEX1, NKX6-2, PROSER3, COX19, LTBP1, EXOC3L2, ZNF839, B3GAT3, GLOD4, WSB1, C8orf82,
EFR3A, OPN1LW, PABPN1, MAPK10, GUCY1A2, GVQW3, NLRC3, OR5K4, CRISP2, ADAM12, PPP1R3D, POLA1, PRORP, GPR35, BPHL, CMPK1, TRIM2, CAMK2A, EML1, ART3, SP9, C1orf35, UGT2B28, SNED1, PPP1R12A,
ZNF738, FBLN7, CTSH, NAPA, EPB42, TRNP1, TIPRL, LRIT3, HYAL4, LTF, HACD3, ADA, SETX, TLCD5, ZNF831, SEMG2, NOMO3, HOXA5, ADAM8, ANKRD13B, GARIN3, ZDHHC11, TSACC, S100A9, ADAM28,
TWF1, FTSJ1, TNNT3, SLC6A12, HSPA13, KRIT1, CLTB, TAF6L, MCM8, GPAA1, PEX11A, ADAMTSL3, BTN3A1, POGLUT3, TDRD12, PAGE2B, DNAJC6, ECT2, SLC38A4, FAP, TFRC, PI4KB, BPIFA3, OR5K3, CS,
GPS2, PLA2G4F, BCL11B, ARRDC2, AZIN2, SLC9A2, SETD6, IGKV4-1, KIFAP3, PHF11, GANC, ZNF540, TMEM254, SMIM39, PDIA6, TCN1, CPEB3, ARHGAP15, ZNF35, ADPGK, HDAC11, ROBO3, SGSM2, FBXO42, PDGFC,
KCNT1, BTN1A1, FCER1G, S100A13, CLDN22, FBXW12, GLTP, CELF2, ACKR2, HSPB2-C11orf52, NDUFAF4, RBBP9, STAP1, SAMD8, CAVIN3, ACTR8, SYP, ACOX3, PNPLA5, DEFB118, ZNF143, SYT6, STK33, LRIG3, LACTB2,
FCRLA, ELOA, NEU2, SNRNP35, AKT3, DUSP10, CFAP57, IRF2BP2, MAGEA12, PUS10, KCNJ13, RAD51C, FSCN2, KEL, FOXK2, APIP, CLEC12A, TRIM10, FOXE3, TBPL2, TEKT3, SPATA1, DHODH, CFL1, TRMT10B,
GALNT11, ZBED5, NTMT2, NARF, ZNF223, RAPH1, ERN1, FRS2, MTIF2, LGALS13, MIA-RAB4B, AMMECR1L, CUL4B, TOR1AIP2, DORIP1, KDM1A, ZNF595, CHMP4B, CXCL8, FOXRED2, MTX2, BID, STK25, ZFP3, KCNE5,
DEMA1, NOP10, RADIL, SEMA3E, ZNF385D, RXFP1, UTP15, CHMP7, VWA8, KCNK4, KRTAP10-8, RNPEP, CAMK1D, MRE11, CCL14, MRPL54, GRM2, SIN3A, PARP8, ZNF264, GTPBP4, PRKACB, PCNP, CPZ, CCNB3,
AKIRIN2, RRP1, RPE65, GGCT, L1CAM, TMEM217, C2CD4C, AGT, FUS, SDK1, TMED5, TTC19, TSKU, CASS4, TNRC18, FRYL, PFKFB2, PZP, SARM1, ADH1C, OR10Z1, USP44, TPSAB1, PSMC3, ACTR1A,
SIPA1L3, EEF1AKMT3, NCAPG2, XRRA1, FAM219A, SUCNR1, TSPAN8, TTC32, FSD1, DUSP13B, TCIRG1, UBE2S, CNTROB, ZFP62, PGAP6, MERTK, C8G, ZNF674, ARHGAP9, RGPD3, BRPF1, MUC7, RYR1, RPUSD3, SHISA8,
BOD1L1, SUPT6H, STAG1, LZTFL1, FOXB2, TMEM268, MRPS22, MAGEB2, AP3B2, ZFYVE1, OGFRL1, FGF2, MAPKBP1, PREB, TMPRSS12, CHST15, ANKRD39, FKBP14, KRT38, ATP6V0D1, TRGV3, OLAH, SPRING, VPS25, ARIH1,
HJV, SNAP23, HOXA2, SLC25A30, NFAT5, SPMAP2L, CABLES1, F2, KCNJ18, PFN3, SANBR, TRPV6, UBR3, POLR2J2, SRSF9, ERBB2, HEPACAM2, ING3, WDR73, ADGRL3, CCKAR, FBXW2, KDM4D, TRAJ46, MIDEAS,
LRRC40, HSPA4, PRKCZ, ARID5B, FBXO9, TTLL6, FBXO27, LONRF2, GNG8, PIK3C2G, NPFFR2, NGB, USP37, ANXA13, PAOX, SPINK9, SMPD3, SULT1C3, MYLIP, SLC26A5, MANSC4, RPS6KA6, TRA2A, SNCAIP, PUS7,
PQBP1, MND1, LYZL2, DDX19B, HMGCR, YPEL2, VPS50, SPHKAP, GPBP1L1, OR1N2, HARBI1, MEX3A, ARHGAP19, LCP2, CADM2, EMD, CLIP3, EIF4EBP3, MRPL53, DACT1, KLHL27, A4GALT, NSL1, VAMP4, AMBP,
SAP30BP, TRAV18, RNF115, IGHV1OR15-9, ITPKB, AUP1, BICD2, TNFRSF18, FKBP1A, CFAP276, DYRK2, RNASE13, SPC24, RIPPLY2, SAV1, CHCHD3, SLC45A1, STAB2, AR, MAPK11, DCUN1D5, CCDC85B, RASGRP2, GIT1, TCP1,
C8orf33, OR10A2, OR13C2, PIAS2, RPL13A, NID1, PAQR5, VSIG1, RBX1, TG, KIAA0319, MDGA1, GDF1, ENSA, STEEP1, HTR3C, TTC21A, LSM6, CEP192, SLC26A4, PLCD4, IKBKB, MTA1, GPR19, CRLF3,
RXFP4, ENTPD6, ARL10, MTFR1L, GCM2, GREM2, KCNF1, L3MBTL4, PPP1R14A, OPLAH, WDR24, SASS6, MRPL9, UBQLN1, MAP3K4, SBSPON, MAP7D2, AKR1A1, KIFC2, SLC2A12, DTYMK, BRCC3, HEATR9, TFDP2, CD40,
PCARE, WNT1, MBTPS2, CD300C, IGHJ3, MTFMT, HOXD12, MPP7, TCN2, SMAGP, HS3ST2, CD300LD, CDK9, TUBGCP5, DPH3, CLIC2, NEDD4L, SLC7A13, FPR2, ARL4D, JAKMIP1, HOOK2, PUDP, ATRX, LY6L,
YARS1, KCTD3, PARS2, GABPA, DOCK10, SLC7A6OS, TRADD, COL1A2, MGAT5, CAD, ADGRL1, MSH3, KIF22, DCP1A, FBH1, ZNF618, ZNF432, JDP2, KIAA0930, DGAT1, MGAT5B, DCLK2, ZNF461, TTC27, ZNF408,
BTG1, ZBTB21, REEP2, SLC7A1, OR8K3, TRAV19, NOX4, DKK4, OR2AE1, PCDHB10, TELO2, PGRMC2, SPMAP2, DHX38, EFCAB12, RPS6KA5, FTMT, ARMC8, CELSR2, MTHFD2, DDX19A, DPP10, OXTR, DNAH12, BCHE,
NVL, NIPAL1, TCF3, SFTPB, MTHFD1L, CYSRT1, BAIAP2L2, IZUMO3, SMYD4, MT-ND5, KCTD21, KCNG1, HMGA2, TCEANC, PGLYRP3, ADCY8, FASTKD5, TAFA3, SLC24A5, SSH1, SDC4, MUCL3, CST4, NINJ2, LCE1F,
GMNN, COL4A5, PCDHGA8, SLC25A16, HCST, TBC1D14, FBLIM1, CAP1, MC1R, CHAC1, BTNL8, UBAP2L, SPRYD7, WDR5, PACS1, RPS6KB1, ZNF251, LIN9, PSMD12, ZBTB47, ST7, ISCU, CFAP263, ETV2, METTL16,
C5orf67, FAM237A, PADI6, CSPG4, TADA1, BLOC1S4, CUL2, SRRD, NRG3, SREK1, WWOX, TRAV8-3, CPA1, TUBA4B, GOLGA3, EPS15L1, LMO7DN, FAM9C, TPO, TAS1R1, BIRC8, WTIP, SRC, ETFBKMT, ING5,
CEP162, CLCNKA, ANAPC15, UBE2E1, CLEC2L, SLC14A1, HMOX2, LHX8, TPGS1, PITPNB, SEC14L6, EXOSC4, ZNF419, CIDEA, CACNG7, GAGE13, MAN1A1, FOXM1, NIPA1, COPS9, NDUFB5, C19orf25, H2AJ, CD80, HPGDS,
ZFYVE9, CMTM2, LRRC38, ETNPPL, SLC16A4, PTOV1, MST1R, MFSD12, ZMYND10, LIN7A, DPYSL3, PM20D1, CNBP, CDK7, ARFIP1, RHEX, NANS, PRR15, USP20, BMX, KRT5, SYNC, MC2R, GLRA3, RTN2,
IRAG1, GLYCTK, ZSCAN21, FARSB, CUX2, MSRB3, GFRA2, LHFPL5, PSMA1, RRP7A, BBS12, HSCB, SLX4, FLG, CHLSN, LRCH4, CTSZ, NPAT, PCNT, HCFC1R1, RBM4B, NACC1, SYNGR3, TRIAP1, ARHGAP6,
ANKRD30BL, CST6, TSPAN11, FLNC, ZNF426, LRRC18, INPP5D, NRG2, BBS2, HRAS, MRPL58, EIF4EBP2, LRRC49, STUB1, OR2H2, CPM, ESRP1, PIGZ, CYP2S1, COMMD7, SLC19A3, PWWP3B, PPTC7, ECSCR, LRRC7,
PRIM2, OR5H2, CDK5RAP3, KCNRG, EFNB3, PARP12, HOXA9, PLPP1, HSD11B1, SORBS2, XYLT1, ZZEF1, CFAP410, MYO1C, RPS27A, ATF6B, NGDN, CCL17, TRAV13-2, PNMA5, TTC39B, RARS1, PLAAT3, AFP, PFDN6,
TRAV9-2, SEMA5A, POLR2J3, LFNG, SLC26A9, STXBP2, ARHGAP27, EYA3, FKBP6, NHLRC2, AHDC1, CSRNP2, RHBDL2, MXI1, LARP7, ZSCAN5A, ZNF117, TRAC, NME1, TRBV5-3, PLGRKT, CYP24A1, CPNE3, KIFBP, CDK11B,
PPP1R8, SIGLEC8, PPP1R15A, LRRC39, UAP1L1, PTAFR, ATF4, SKIDA1, ARTN, FOXO1, ZSWIM6, AP3M1, CPED1, PLCE1, LAP3, PIP4P2, PRMT2IP, TYW1B, RPL24, CAPN5, ZNF792, HSPE1-MOB4, SH2D4A, SH3KBP1, KATNIP,
CPT2, MYB, LRRN4CL, ACSL3, H1-7, CECR2, MTRFR, TSPAN5, PPIE, SEC14L3, TOPORS, ALX3, CCN3, KIFC1, CDK16, PPP3R2, MIF4GD, POLR3H, PLAU, IRAK4, HOXB3, VSTM2B, EPPK1, IKZF1, P2RY8,
KLF15, RABGAP1L, PDHB, TRIM55, HMX3, USP48, NTF3, HBM, CTNNB1, FRAT2, C1orf74, PSAP, ZBTB8B, GADD45GIP1, ANO2, BARX1, JARID2, SELP, MAPK8IP3, TOX3, ANP32D, M1AP, SGO2, VHL, SPINK4,
AIP, HOXD1, TAGAP, ZSCAN25, OR10G8, OPRM1, UGT1A7, HAX1, CBLC, KIF19, LMTK2, OR5M9, MMP11, HNRNPF, CREB3L2, CYFIP1, DHX40, NUDT15, IFT74, LTB4R2, MICU1, ST6GALNAC3, ICA1L, STAT6, DUXB,
CSH1, KPNA1, PRSS22, UQCRHL, CNEP1R1, MRAP2, IGHV4-39, CETN2, DHRSX, EEF1A1, MRM1, RSRC2, SIPA1, MAPK8IP2, NSRP1, FOLR1, C1QA, SLC39A8, CABIN1, TBCB, RAB1A, MRPL13, RBM15, GATD1, ZNF22,
RUSC2, FKBP5, TERB1, CCDC137, MGAT4A, PDCD11, PDGFD, FMNL1, RNF170, POT1, DRP2, MED20, VCP, SCAMP5, PKNOX1, ALKBH2, STAM, PRELID3A, DPEP2, LAMTOR1, IGHV4-34, PIGR, HAPLN2, COL16A1, ATG12,
ANGPTL5, GDF9, EML3, MAP10, RAB11FIP5, GPATCH2L, RGS2, NPY2R, CLCN2, CPNE4, TRDV3, WIPF3, MECOM, PDGFB, LSAMP, ABHD15, RGR, USP15, IQGAP3, USP32, LINC02881, PDE6C, CSMD2, NEK10, UCN2,
MARCHF4, EOLA1, OR2B2, S100P, SHPRH, NEUROG2, NR1H2, ALG1L2, GGH, GSTA4, SDF2L1, OR6C6, BOLA3, ATP8B2, PHACTR3, SYNJ2BP-COX16, AKR1B1, KIDINS220, C5orf63, RAB3IP, SLC9B1, APLP2, CD22, LRP3, TMEFF1,
RCE1, TOX2, CFAP97, COL6A1, MAPKAPK5, HNRNPC, PPT2, DDIAS, TIPIN, SETD3, TUT1, TMEM51, KMT2B, TSTD1, CASP6, DZIP1L, PPP1R42, ZCCHC9, SCAF1, BTN3A2, LEP, HGFAC, HTATSF1, HSPA4L, ME3,
FKBP1B, ARMH1, COL20A1, CEP83, PASK, DCAF12, DCLRE1A, PABIR1, BTN2A1, TESK1, DLG3, CMTM1, POTEF, WASHC4, SYNJ2BP, MVB12A, SEPTIN10, TAS2R4, WDFY4, ANKMY1, ADAM21, CALB2, WDR26, CCDC102B, RIC8B,
GFAP, POLD3, NR3C1, TBL1XR1, RCOR1, ASPNAT, WDR97, SMARCA1, DUS1L, HERC4, PRELP, PON1, PLCXD3, TRMT2B, RNF138, TMEM186, MPZ, KDM6A, TAFA4, RBPJL, SLC67A1, THAP9, PRSS46P, SH2D2A, DDX54,
RBM41, KIRREL1, COA6, APOC1, PLAAT5, BRIP1, TRBJ1-4, MMP3, PSMB1, ALDH6A1, TLE7, TRBJ1-3, GPATCH1, USP7, CNOT9, ZBTB26, RMDN1, APOBEC3H, PFKFB4, ZNF599, CCDC61, NRIP3, CDCA4, THOC1, ZNF205,
ELOVL1, KIAA0753, INSYN2B, IQCF5, FIBP, PRKD3, GBX1, SYT12, MSANTD1, ARHGAP4, ZNF444, ZNF598, ARHGAP10, MTHFS, NAA40, SALL4, PRAG1, C8orf34, SUCLG2, HEATR6, GPR162, HPR, CACNA1F, TEX53, SHROOM3,
STX5, VMP1, PSMC3IP, PPP2R2B, ZBTB35, TDO2, CCS, NUP35, PMPCB, EFCAB5, EPHX3, MRPL41, KIRREL2, TRAJ2, SLC4A4, PCDHGC3, CTPS2, MAGOHB, LINC03042, RPL27A, CDK2AP2, ARL5A, C1orf94, P3H3, FGF6,
CCDC166, PIGW, EBLN2, PRPF38B, KDM8, GDF11, KIF9, KCNQ5, IRF9, DVL2, FAM81A, MKX, MAPK14, PRDX1, PABPC4, TMEM260, PSKH1, NFKBIA, ELP6, MAGEE2, SCYL3, PCDHB16, CCDC50, CRYM, KLC2,
CYC1, RIPK1, ANTXR1, CXCR4, NLRP4, SLC28A3, TTYH1, ASCC2, ASRGL1, MID2, CACNA1I, GRAMD4, RAB3A, VIP, MIA2, ITPRID1, ESCO2, PTHLH, MED12, RNF157, FLVCR1, ZBTB7C, GPR101, VEPH1, NUGGC,
RNASEL, ZNF790, FNIP1, NR0B2, ABI2, PSMC4, VGLL1, RALGDS, ZSCAN2, ALPK2, VXN, LRP2, RFX4, RCSD1, NASP, ALKBH7, ATP13A4, SMIM31, KRTCAP2, MRPL48, PGK2, EIF4E3, TRAJ5, TCP11L1, STRAP,
ASAP3, DBH, PACRG, RNF183, RHCG, MED9, UBA5, PXDN, MALT1, BRK1, TTC7A, ZBTB11, PLK1, KIF7, CPS1, OR4K13, TRBV13, DNAJA4, SCNN1D, RNF214, SLC6A16, FOXB1, CEP112, RNF135, PRKAR1B,
GLRA2, GDI2, LBX2, RGS6, ANKRD33B, ANK3, GBP6, UQCC3, NOP2, OR10D3, OPTC, KLHL9, DEPDC4, UNC13C, STARD5, EVI2A, KRT34, CNDP2, RBBP7, RFTN2, VRK3, ARL6IP1, GJA4, PGA3, RIMS2,
PRP4K, FLII, GTF2A1, CRB1, NRARP, FST, ATP5PF, LEMD3, LUC7L3, ADAMTSL4, OR1K1, LHX1, CNFN, TBC1D8, COMMD3-BMI1, TLE1, GPR31, TLE2, RHBDL3, RASGEF1B, ZNF836, OAZ2, KCNJ14, NALCN, FAM237B,
TMSB4Y, FSCN1, UROD, ZNF777, IGKJ1, TRIM56, IL6ST, UBE2H, PPFIA4, MBOAT7, UQCRC2, DDX31, ZNF16, COLQ, SOCS3, CIITA, BEX1, GOLGA8B, CLEC2D, C18orf63, POFUT2, KLHL42, SLC2A6, CC2D1B, PAK3,
FOXD1, SLC35A4, CIDEC, MRGPRD, CCN2, ZC4H2, HM13, APMAP, HACD1, MYT1L, PTPRM, SIX4, TMEM63C, OR10J3, DHRS9, MCCC2, MON2, C22orf46P, TEX264, ZC3H12C, EXOSC5, RFX6, SIRPD, GRIP2, NEDD9,
CLEC19A, DST, PNMA8B, CDK15, GP5, NFASC, DRD4, SMLR1, CCDC85A, PLIN2, LIN54, TUBB4A, MYL7, SFTA2, ZNF395, MX1, BZW2, CLDN18, NBN, TRIM67, PRKRIP1, SOX2, WDR83OS, SLC45A2, CSNK2A1,
CA10, RNF212, SOHLH2, HNF1A, KCND2, VSTM2L, COL23A1, ILF3, SNTB2, TAP1, HES4, TRAJ22, IRX2-DT, ALDH3A1, PPP1R3B, CDC27, WDR43, HSPA1B, ZDHHC17, RBAK, DR1, LDLRAD1, ATG5, TAAR5, TULP1,
HIGD2A, BEX2, LANCL1, ATM, TMEM101, GCM1, CAPN15, SUPT20H, DCTN3, ACER1, RPL22, ENOX1, DYNLT3, LOC645967, TOGARAM1, TRA2B, ACTRT3, ZNF722, KATNA1, SPG21, PCDH12, C3orf85, TRIM8, TATDN3, ASB18,
MOSPD1, YPEL5, EXOC3L1, CHMP1A, FAM135A, DTNB, TNNI2, BUD23, TTC9C, PICK1, TNFSF10, CACNA2D2, MAP1LC3B2, PRMT9, MEMO1, KRTAP5-1, TXNDC8, MCPH1, OSGEPL1, ESRRA, PGBD3, HAO1, TRBV17, ASNS, QSER1,
GPR141, ETF1, ZNF774, CORO2A, SPAG1, FUOM, QTMAN, OR1N1, TRIM15, ZCCHC4, PEA15, CAMLG, IMP4, BHLHA9, ZDHHC24, SGO1, IRAK1, ZNF747, NPL, ARHGEF9, TIMP3, BBOX1, FAM163A, MAGEB16, SLC46A1,
TRAPPC6A, PPP1R2, CYP4V2, COXFA4L3, SMIM2, NDUFA9, EDN3, ACTG2, CPSF3, UBE4B, MMD2, SLC25A25, WASHC2A, SPIN4, LMBR1L, LRP11, CALR3, BBIP1, HELQ, CDH10, OR2J1, CRYZL1, SLC9A7, GRK2, KMT5A,
POU2F3, MOXD1, DCAF8L2, RHOH, ECT2L, CASQ2, ATP6V1E2, NADK2, IFNL2, NOC4L, CSDC2, METTL22, TAS2R46, GINS4, KCNJ15, SIL1, GPSM3, OR8G1, PACSIN1, PRTN3, PKDREJ, SLC4A9, RANGAP1, HAGHL, ACTRT1,
ZNF619, TDH, NRF1, SHISAL1, NOL10, HEPH, LCN2, DOCK1, WASHC2C, ERG28, TMEM236, HLA-DMA, MUC3A, POU4F1, SAMD3, SETSIP, GABRA3, RNF217, IGHV4-4, NPDC1, KLHDC1, E2F6, RPL22L1, FGF17, TEX15,
SNU13, SMIM10L1, CNOT1, SMIM3, EGR2, NEIL1, OMA1, RHOD, DCK, SYNPO, ZNF511, HDAC8, LHX2, BCAS4, NAA35, DYM, MTDH, HRH4, KRTAP19-3, SSX5, FAM78A, DYRK4, OXLD1, SCPEP1, C1QTNF1,
TBL1X, PARD6B, QTGAL, LRRC4C, LPAR1, SH3GLB1, CUX1, MATN4, SEPTIN5, PRSS58, FAM153B, JKAMP, UNC79, GZMB, ERVMER34-1, LIPF, MIGA1, CMTM7, MYO9A, FYB1, CDR2L, GSTA2, MAP2K4, KLHL34, ZNF675,
FREY1, CLEC12B, SNX5, ABLIM3, EIF5B, UNC45A, LOC102723971, GMFB, NPPC, SEMA6D, NRM, EPOP, MRPS18C, PCDHGB7, LDLR, CCNT1, FAM178B, NUPR2, CDKN2AIP, ZNF473, TRPC4AP, BLTP2, ZBP1, NQO1, OR2M4,
SLC13A3, CCZ1B, BLID, CEACAM21, ZRANB1, PYROXD1, GPR171, TAF4B, C2orf69, LTBR, SLC7A5, POU3F4, MRPL17, RNF216, PPP1R14B, MSMB, LYG1, ZNF283, HIVEP2, PCSK4, PSMF1, MARCHF9, KLF11, CYP3A4, ATG4C,
IGHV5-10-1, KRT16, OR10H4, FEM1A, HIGD1B, WDR77, MR1, PSG2, FGD5, ZNF26, DKKL1, RBMXL2, RUNDC3B, COPRS, MSX2, MED1, OR4F6, B3GALNT2, CALHM1, DRD1, ANKRD34B, DUX4, PLCD1, ELAPOR1, CNTD1,
C1orf116, DGKK, SLC25A17, ZNF521, ATP5MK, NOTO, LRRC36, TERT, SFT2D2, ZNF155, APC, SMIM23, VPS16, TTC8, SIRT6, SFTA3, DMRTA1, TSHB, SUV39H2, TTLL1, CYFIP2, DBNL, PITRM1, PAAF1, DLL3,
MYOCD, POLRMT, PIP4K2C, NDUFC2, CACNA1E, TMEM160, TRAF6, SHC3, PDE4B, ENPP1, EVPL, NUP50, RSPO2, SFR1, KDM4E, RORC, UTS2, SFRP4, CENPS, MSN, FIBIN, ACAP2, TEX28, ACYP1, DNAJC22,
UXS1, IFT20, BTAF1, ALOXE3, MT1B, LONRF3, DYNLL1, GDPD3, PRRT2, NRBP2, SOBP, CCT4, PLEKHA4, C10orf62, CHADL, LINS1, RAD18, PINK1, ARL14EPL, PLEK2, KCNA7, OR7A17, KIF26A, OR2W3, ESAM,
CLPTM1, HCFC1, ARRB1, ZNF572, CCDC146, RSU1, C1QL3, OSMR, DDIT3, ENPP2, SLC5A5, BNIP1, DNASE2, SLC6A13, SAPCD2, ABT1, SLF2, NIPSNAP3B, SDE2, R3HDML, MOSMO, KHDRBS1, DPEP3, PLIN5, CIBAR2,
GPN1, ORC6, SLC9A6, MTREX, CCL8, C1orf174, SLC25A35, FBF1, ATXN7L3B, DPF1, MZF1, SSUH2, MLF2, CYTL1, WNT7B, INTS8, MRPL44, APLNR, TSPAN4, RPP38, CCDC121, RPGR, FAM169BP, TWF2, FUT3,
MCM3AP, CEP43, ADAM23, OR2V1, PPARA, SRGAP1, SCML1, IGLL1, RARA, ARIH2, SPIC, TOR1A, DDX3X, LSMEM1, NELFCD, TUBB4B, FOXI1, TMEM210, CALB1, H2BC17, LRRD1, MRGPRF, PNPLA6, SNX16, RHOBTB2,
RALGAPA1, HBEGF, PTPRB, AHCTF1, SESTD1, MORN4, CRACD, NICN1, DDX24, RASSF1, MROH5, SESN1, XKR8, MVK, GPD1, TNP1, DHH, ZDHHC19, FLCN, LPGAT1, NEMF, VCAM1, PACRGL, STATH, IFT25,
KRTAP12-1, GNGT2, GLUD2, DNAJB11, TMEM183A, IFI44, PIWIL4, KCNIP4, GNAI1, SYF2, SCAND1, GLRX3, SPHK2, PHACTR2, FBXO28, RPL13, CENPH, DUS2, SIAH2, PUF60, PTPN14, UBN2, ZNF841, CORO1C, PDZRN3,
CAPZB, H3-5, PHF20, ADAMTS20, IGHJ1, SERPINC1, GPR173, PELP1, C19orf48P, SLC22A9, DRC8, COL4A3, PTGR3, RERG, SLC8A3, DTX2, PANK3, DDX51, MTR, SIGLEC15, MIER2, APP, CD74, SMAP1, OSER1,
TRAJ19, TRAPPC6B, FOXJ2, PDZD2, IGLV5-48, RIPPLY3, DSCAML1, ZDHHC15, SPNS3, GOLM2, PML, RRM2, TRGV8, ASL, ACTL10, TSGA10, TMED8, CAMK1G, FNDC1, OARD1, GTF3C2, CLDN10, ZNF783, HLA-G, LOC112694756,
PPIH, CEP57L1, ZNF578, RASGEF1C, DPYSL5, FAM110D, BECN2, RMI2, MCU, SPRY4, CBX2, CCNL2, CBX1, DHRS2, CISH, HSPB1, LRRC10, MSI1, DDX25, ADGRG3, NYAP2, DAB2IP, NKAP, PELI1, MFHAS1,
HSD11B1L, DPP8, NOMO1, NOP53, RIPPLY1, LIG4, LOX, NES, ZNF132, VMA21, GLTPD2, ACOT11, ABCB11, TSHZ3, WDR36, KIF2B, GOT2, IER5L, OR9I1, PDZD9, PPIL3, ORMDL1, FBXL9P, AGK, LMO4,
TRDV1, ASPA, PSPC1, IL6R, CHPF2, S100A12, SYSRN, MRPL47, MEAK7, EPS8L3, ADCK2, BRD1, KPNA6, IL32, MAPT, PRRG2, CSF2, KRTAP9-6, IGHJ6, GEMIN6, ZNF816, TXNDC15, RASGRF1, SAR1B, CIMIP5,
MRPL46, RPL8, TRPM2, MAPK7, GNPDA2, SLC49A3, TGM7, PRLHR, DUSP4, EFCAB7, PIGP, C16orf89, CTBP2, CISD1, SVBP, GLB1, H2AC7, CD164, DMRTB1, MCTS1, PTGES3, S1PR2, SCNN1A, SIRT5, VGLL2,
FAM229A, TMEM35B, UACA, RNF186, TRIM58, TMEM47, DUSP18, PLSCR1, NDUFB1, SNORC, MRPL39, PATJ, MRPS30, DENND1A, OLFML2B, DNAI2, DRGX, PCDHGA2, LUZP4, ABCG1, BEAN1, SEC31A, ZCCHC12, GPD2, C1orf210,
EPHB3, FBXO46, ZKSCAN8, RASL11A, WWP2, NAF1, DAGLA, DNALI1, ZBTB16, HMCN2, EDC3, ASB6, PTCH2, SCUBE1, RHOJ, STARD3NL, NUDC, APOC2, KDM2A, SIGLEC5, POLR2M, CLEC4D, OR5D13, TRAPPC4, ADGRD1,
GGA1, SWSAP1, FOXO4, HEG1, SLC2A13, MAST2, SLC6A1, ALX1, OMD, PPP2R5D, ZNF799, BABAM2, IL13RA1, ZNF236, GTSE1, SLC5A9, GAFA3, NAGS, NOM1, DYRK1B, RGS16, TIMM13, BICRA, LECT2, PPAN,
CDC42SE1, DCX, MORF4L1, CTSO, TBX15, DEFB113, DSPP, C18orf21, C12orf43, TRAV14DV4, CASZ1, SPATA6, THY1, MRO, PDCD1LG2, MLNR, OR5AU1, FOXQ1, PSMC6, BRF1, PAK4, RNF144B, CASP1, LRP5L, USP26,
ZNF680, APOBEC4, VAC14, ADORA2B, POLR2A, EDN1, MTF2, CNP, R3HDM2, CD200R1, FAM9B, AASDHPPT, NOCT, EVA1A, CCDC182, SERPINA7, OR10K2, ADORA2A, MFSD8, KLRC4, GBP4, ANKRD11, NDUFAB1, DEFB104A, SPEF2,
RTN4R, CABP1, FHIP1A, ZNF773, MYO1G, CIAO1, IL17A, DMRT2, FBXO11, CAST, CACNA1H, PYDC1, EGR4, ZNF780A, HBA1, SPATA17, ANKRD45, DFFB, TRPV1, MRPL40, NDN, C2orf15, MSS51, EIF2AK1, ITFG2,
TMED4, G0S2, GPR174, TMEM31, NDUFA6, PNPO, ABHD10, UNC119, TSLIG2, SKIC8, RFC5, KRTAP13-3, IGHD3-3, BANF2, TEDC2, GTF2H3, B4GALT4, ITGB1, COPZ1, ATL3, WDR18, TSNAX, ENG, SH2D3C, SUOX,
C4orf51, CTNNA2, WDFY3, ASB7, WDR53, MAN2C1, DNAAF10, FEZF2, DNAAF8, ANKFY1, ZNF135, CFL2, KRT4, UGT3A2, EDA, DERL3, HEMGN, SIGLEC12, IGLV1-40, DCPS, DNAAF6, PRR19, SREBF2, NAT2, IGLV7-46,
MDFI, SGCE, GAREM2, CTRC, PAFAH1B3, TICRR, GLRX2, NDUFAF5, CYP17A1, IST1, USP39, SOX7, MKRN2OS, RAB30, ABHD3, ATRNL1, ARSD, PCDHGA3, HSD17B12, TMEM278, KRTAP21-1, MED28, BCORL1, UCHL5, NENF,
ST6GAL2, SERPINA3, RGS19, BLOC1S6, MATN2, TNRC6B, UBL5, POGZ, TAP2, TGFBI, TXNL4A, ATP6V0D2, LHFPL2, COMP, SCARF1, BRINP2, DSCR8, SYNRG, TRAJ45, SLIT1, EMC9, TBL3, ENDOV, C11orf71, VGLL3,
TRAJ33, SLAIN1, BAG6, PCDHGB3, GOLGA8H, OXSR1, INKA2, INTS6L, SYTL5, DCAF15, KRT14, PYM1, HK1, FMO5, SPINT4, TGFBR1, LASP1NB, UBD, VMA12, PPM1F, TUSC1, SACK1F, OR2AG1, PITHD1, CCDC74A,
AGTR1, WDR7, PRRC2B, CDC42EP1, MINDY2, HIGD1C, DSEL, PGAP3, RETNLB, C17orf100, TEKT5, TMT1A, TAS2R19, OPHN1, IRF7, TFF1, MYH9, ACRBP, C9orf57, ACSM5, UTP14C, EIF4B, TRDV2, DDX42, PLA2G15,
CACNA1D, ALDH3B2, DEPDC7, PHETA1, BRD3OS, MESP2, RNASEH1, TSSK1B, EXO5, CRLS1, TMEM88, SLC15A5, HRCT1, EGFL6, FTL, FHIP2B, GPN3, CADM3, INSL6, KRT35, DENND2B, JMJD7, CACNB1, COA8, ZKSCAN1,
TRBV16, DBF4, MCM3, TRAJ12, DCAF7, SLC30A1, CARHSP1, TRIM60, GC, HIPK4, ZNF862, TMEM14B, SLC35D4, KIF24, RPL21, ALCAM, TBC1D10B, ASB4, TEX38, CBLN2, LDHB, CYP20A1, DEFA3, PCDHGC5, NRAP,
WT1, MASP1, ZNF555, DNAJB7, TNFAIP2, ANKRD36C, ZNF776, ITGB5, ODAD4, WTAP, FUBP3, CHST4, CD99L2, APH1A, CYTH1, TM9SF2, BET1, PLCH1, WDR70, SLC66A2, FOCAD, RCC2, CSNK2B, PRNT, IL17RE,
CLEC1A, DDX18, TNFRSF10A, ANAPC7, TRAPPC8, VPS26B, GALNT13, IPO7, CRIPTO, ROGDI, CYBRD1, B3GALT4, DNAAF3, GUCA1C, LRFN2, CCNP, PHF19, SAMD5, EMILIN2, ZNF726, ABCC3, CT62, CLIP1, RCOR2, NECAB2,
SEC11C, EPHB1, ABRACL, N4BP1, MINDY4B, SMPX, SPOUT1, AIF1L, FCGR1A, MEGF10, UCHL3, OR4A47, AVEN, LBX1, FAM120AOS, PTPRC, KCNU1, TSNAXIP1, ZNF79, TBX18, PRSS16, AHSG, DPH7, ASCC3, TCAP,
BRICD5, PLEKHA2, GDF3, NAB2, TIGD7, TCAF2C, RPL18A, CYP2R1, IL25, CHMP6, ATP2A3, C1orf21, PLA2R1, APCS, ANKZF1, HID1, TBXA2R, ALPK3, UMAD1, SIRPA, ARFGEF3, VPS72, MPP2, NPY5R, DUSP5,
ARF1, CEL, DZANK1, PGPEP1, FHL3, ZNF41, SAC3D1, BMI1, DKFZp434P228, KLHL24, TUBB2A, DOK4, SLC1A6, MSRB1, ANKRD61, LOXHD1, PLEKHA7, UNC93B1, TTC36, SAYSD1, TBCE, CPN1, TOR3A, SKA3, MAU2,
BHLHE40, SENP3, ISLR, ZNF835, ZBTB2, NPAS1, TRAJ49, SELENOF, NUDT2, CDH1, CXXC5, KCTD4, EME2, CFAP161, PITPNC1, RNASE11, SLC4A3, CYP4F11, ATPSCKMT, LARP6, COMMD4, DDX56, PLEKHG4B, S100Z, ADAM9,
OR5AC2, ZNF782, IGHV4-59, PWP1, LIME1, NXF3, OLIG1, TEX36, BHLHE23, KCNK2, RNF24, MORN1, SIMC1, CD68, TCF12, ZNF582, TAB3, NOTCH3, CYP7B1, BLOC1S3, KRTAP9-4, ARL6, ZNF43, MOSPD3, RBBP8,
ZBTB4, CRMP1, TRPM3, GPR27, MRPL24, TMEM212, EIF4E2, ALG6, NDUFAF6, UCP1, DBNDD2, RAB22A, WFDC6, SCYL2, A2M, HP1BP3, RGS1, SPAST, CLDN34, ZNF804A, FAM234B, MSANTD4, SLC25A39, THYN1, STK32B
